RPL41 (Homo sapiens): relations recorded in curated interaction databases

RPL41 interacts with APP (BioGRID) [PMID 21244100, 21832049]; CSNK2B (HPRD) [PMID 9299532]; CTNNB1 (IntAct) [PMID 20195357]; DAPK1 (IntAct/BioGRID) [PMID 29513927]; FAU (IntAct) [PMID 25901680, 29143818]; HNF4A (BIND) [PMID 14988562]; HNRNPH1 (BioGRID) [PMID 26760575]; IKBKG (IntAct/BioGRID) [PMID 20098747]; MAPK14 (IntAct/BioGRID) [PMID 18230642, 18624398]; NUPR1 (IntAct/DIP/BioGRID) [PMID 16478804, 19650074]; PRNP (IntAct/BioGRID) [PMID 18482256]; RACK1 (IntAct) [PMID 25901680, 29143818]; RNU1-1 (IntAct) [PMID 27184079]; RPL10A (IntAct) [PMID 25901680, 29143818]; RPL10L (IntAct) [PMID 25901680, 29143818]; RPL11 (IntAct) [PMID 25901680, 29143818]; RPL13 (IntAct) [PMID 25901680, 29143818]; RPL13A (IntAct) [PMID 25901680, 29143818]; RPL14 (IntAct) [PMID 25901680, 29143818]; RPL15 (IntAct) [PMID 25901680, 29143818]; RPL17 (IntAct) [PMID 25901680, 29143818]; RPL18 (IntAct) [PMID 25901680, 29143818]; RPL18A (IntAct) [PMID 25901680, 29143818]; RPL19 (IntAct) [PMID 25901680, 29143818]; RPL21 (IntAct) [PMID 25901680, 29143818].
RPL41 interacts with RPL22 (IntAct) [PMID 25901680, 29143818]; RPL23 (IntAct) [PMID 25901680, 29143818]; RPL23A (IntAct) [PMID 25901680, 29143818]; RPL24 (IntAct) [PMID 25901680, 29143818]; RPL26 (IntAct) [PMID 25901680, 29143818]; RPL27 (IntAct) [PMID 25901680, 29143818]; RPL27A (IntAct) [PMID 25901680, 29143818]; RPL28 (IntAct) [PMID 25901680, 29143818]; RPL29 (IntAct) [PMID 25901680, 29143818]; RPL3 (IntAct) [PMID 25901680, 29143818]; RPL30 (IntAct) [PMID 25901680, 29143818]; RPL31 (IntAct) [PMID 25901680, 29143818]; RPL32 (IntAct) [PMID 25901680, 29143818]; RPL34 (IntAct) [PMID 25901680, 29143818]; RPL35 (IntAct) [PMID 25901680, 29143818]; RPL35A (IntAct) [PMID 25901680, 29143818]; RPL36 (IntAct) [PMID 25901680, 29143818]; RPL36A (IntAct) [PMID 25901680, 29143818]; RPL37 (IntAct) [PMID 25901680, 29143818]; RPL37A (IntAct) [PMID 25901680, 29143818]; RPL38 (IntAct) [PMID 25901680, 29143818]; RPL39 (IntAct) [PMID 25901680, 29143818]; RPL4 (IntAct) [PMID 25901680, 29143818]; RPL5 (IntAct) [PMID 25901680, 29143818]; RPL6 (IntAct) [PMID 25901680, 29143818].
RPL41 interacts with RPL7 (IntAct) [PMID 25901680, 29143818]; RPL7A (IntAct) [PMID 25901680, 29143818]; RPL8 (IntAct) [PMID 25901680, 29143818]; RPL9 (IntAct) [PMID 25901680, 29143818]; RPL9P7 (IntAct) [PMID 25901680, 29143818]; RPL9P8 (IntAct) [PMID 25901680, 29143818]; RPS10 (IntAct) [PMID 25901680, 29143818]; RPS11 (IntAct) [PMID 25901680, 29143818]; RPS12 (IntAct) [PMID 29143818]; RPS13 (IntAct) [PMID 25901680, 29143818]; RPS14 (IntAct) [PMID 25901680, 29143818]; RPS15 (IntAct) [PMID 25901680, 29143818]; RPS15A (IntAct) [PMID 25901680, 29143818]; RPS16 (IntAct) [PMID 25901680, 29143818]; RPS17 (IntAct) [PMID 25901680, 27184079, 29143818]; RPS18 (IntAct) [PMID 25901680, 29143818]; RPS19 (IntAct) [PMID 25901680, 29143818]; RPS2 (IntAct) [PMID 25901680, 29143818]; RPS20 (IntAct) [PMID 25901680, 29143818]; RPS21 (IntAct) [PMID 25901680, 29143818]; RPS23 (IntAct) [PMID 25901680, 29143818]; RPS24 (IntAct) [PMID 25901680, 29143818]; RPS25 (IntAct) [PMID 25901680, 29143818]; RPS26 (IntAct) [PMID 25901680, 29143818]; RPS27 (IntAct) [PMID 25901680, 29143818].
RPL41 interacts with RPS27A (IntAct) [PMID 25901680, 29143818]; RPS28 (IntAct) [PMID 25901680, 29143818]; RPS29 (IntAct) [PMID 25901680, 29143818]; RPS3 (IntAct) [PMID 25901680, 27184079, 29143818]; RPS3A (IntAct) [PMID 25901680, 29143818]; RPS4X (IntAct) [PMID 25901680, 29143818]; RPS5 (IntAct) [PMID 25901680, 29143818]; RPS6 (IntAct) [PMID 25901680, 29143818]; RPS7 (IntAct) [PMID 25901680, 29143818]; RPS8 (IntAct) [PMID 25901680, 29143818]; RPS9 (IntAct) [PMID 25901680, 29143818]; RPSA (IntAct) [PMID 25901680, 29143818]; SDCBP2 (IntAct/BioGRID) [PMID 32296183]; SRPK2 (IntAct/BioGRID) [PMID 23602568]; UBA52 (IntAct) [PMID 25901680, 29143818].
RPL41 is in a complex with FAU (CORUM) [PMID 14681386]; RNA28S5 (IntAct) [PMID 14681455, 25901680, 26684695, 30075139, 34081545, 36517592]; RNA5-8S5 (IntAct) [PMID 14681455, 25901680, 26684695, 30075139, 34081545, 36517592]; RNA5S17 (IntAct) [PMID 14681455, 25901680, 26684695, 30075139, 34081545, 36517592]; RPL10 (IntAct/CORUM) [PMID 14681386, 14681455, 25901680, 26684695, 30075139, 34081545 and 1 more]; RPL10A (IntAct/CORUM) [PMID 14681386, 14681455, 25901680, 26684695, 30075139, 34081545 and 1 more]; RPL10L (IntAct) [PMID 14681455, 25901680, 30075139]; RPL11 (IntAct/CORUM) [PMID 14681386, 14681455, 25901680, 26684695, 30075139, 34081545 and 1 more]; RPL12 (IntAct/CORUM) [PMID 14681386, 14681455, 25901680, 26684695, 30075139, 34081545 and 1 more]; RPL13 (IntAct/CORUM) [PMID 14681386, 14681455, 25901680, 26684695, 30075139, 34081545 and 1 more]; RPL13A (IntAct/CORUM) [PMID 14681386, 14681455, 25901680, 26684695, 30075139, 34081545 and 1 more]; RPL14 (IntAct/CORUM) [PMID 14681386, 14681455, 25901680, 26684695, 30075139, 34081545 and 1 more]; RPL15 (IntAct/CORUM) [PMID 14681386, 14681455, 25901680, 26684695, 30075139, 34081545 and 1 more]; RPL17 (IntAct/CORUM) [PMID 14681386, 14681455, 25901680, 26684695, 30075139, 34081545 and 1 more]; RPL18 (IntAct/CORUM) [PMID 14681386, 14681455, 25901680, 26684695, 30075139, 34081545 and 1 more]; RPL18A (IntAct/CORUM) [PMID 14681386, 14681455, 25901680, 26684695, 30075139, 34081545 and 1 more]; RPL19 (IntAct/CORUM) [PMID 14681386, 14681455, 25901680, 26684695, 30075139, 34081545 and 1 more]; RPL21 (IntAct/CORUM) [PMID 14681386, 14681455, 25901680, 26684695, 30075139, 34081545 and 1 more]; RPL22 (CORUM) [PMID 14681386]; RPL23 (IntAct/CORUM) [PMID 14681386, 14681455, 25901680, 26684695, 30075139, 34081545 and 1 more]; RPL23A (IntAct/CORUM) [PMID 14681386, 14681455, 25901680, 26684695, 30075139, 34081545 and 1 more]; RPL24 (IntAct/CORUM) [PMID 14681386, 14681455, 25901680, 26684695, 30075139, 34081545 and 1 more]; RPL26 (CORUM) [PMID 14681386]; RPL27 (IntAct/CORUM) [PMID 14681386, 14681455, 25901680, 26684695, 30075139, 34081545 and 1 more]; RPL27A (IntAct/CORUM) [PMID 14681386, 14681455, 25901680, 26684695, 30075139, 34081545 and 1 more].
RPL41 is in a complex with RPL28 (IntAct/CORUM) [PMID 14681386, 14681455, 25901680, 26684695, 30075139, 34081545 and 1 more]; RPL29 (IntAct/CORUM) [PMID 14681386, 14681455, 25901680, 26684695, 30075139, 34081545 and 1 more]; RPL3 (IntAct/CORUM) [PMID 14681386, 14681455, 25901680, 30075139]; RPL30 (IntAct/CORUM) [PMID 14681386, 14681455, 25901680, 26684695, 30075139, 34081545 and 1 more]; RPL31 (IntAct/CORUM) [PMID 14681386, 14681455, 25901680, 26684695, 30075139, 34081545 and 1 more]; RPL32 (IntAct/CORUM) [PMID 14681386, 14681455, 25901680, 26684695, 30075139, 34081545 and 1 more]; RPL34 (IntAct/CORUM) [PMID 14681386, 14681455, 25901680, 26684695, 30075139, 34081545 and 1 more]; RPL35 (IntAct/CORUM) [PMID 14681386, 14681455, 25901680, 26684695, 30075139, 34081545 and 1 more]; RPL35A (IntAct/CORUM) [PMID 14681386, 14681455, 25901680, 26684695, 30075139, 34081545 and 1 more]; RPL36 (IntAct/CORUM) [PMID 14681386, 14681455, 25901680, 26684695, 30075139, 34081545 and 1 more]; RPL36A (IntAct/CORUM) [PMID 14681386, 14681455, 25901680, 26684695, 30075139, 34081545 and 1 more]; RPL37 (IntAct/CORUM) [PMID 14681386, 14681455, 25901680, 26684695, 30075139, 34081545 and 1 more]; RPL37A (IntAct/CORUM) [PMID 14681386, 14681455, 25901680, 26684695, 30075139, 34081545 and 1 more]; RPL38 (IntAct/CORUM) [PMID 14681386, 14681455, 25901680, 26684695, 30075139, 34081545 and 1 more]; RPL39 (IntAct/CORUM) [PMID 14681386, 14681455, 25901680, 26684695, 30075139, 34081545 and 1 more]; RPL39L (IntAct) [PMID 14681455, 25901680, 30075139]; RPL3L (IntAct) [PMID 14681455, 25901680, 26684695, 30075139, 34081545, 36517592]; RPL4 (IntAct/CORUM) [PMID 14681386, 14681455, 25901680, 26684695, 30075139, 34081545 and 1 more]; RPL5 (IntAct/CORUM) [PMID 14681386, 14681455, 25901680, 26684695, 30075139, 34081545 and 1 more]; RPL6 (IntAct/CORUM) [PMID 14681386, 14681455, 25901680, 26684695, 30075139, 34081545 and 1 more]; RPL7 (IntAct/CORUM) [PMID 14681386, 14681455, 25901680, 26684695, 30075139, 34081545 and 1 more]; RPL7A (IntAct/CORUM) [PMID 14681386, 14681455, 25901680, 26684695, 30075139, 34081545 and 1 more]; RPL8 (IntAct/CORUM) [PMID 14681386, 14681455, 25901680, 26684695, 30075139, 34081545 and 1 more]; RPL9 (IntAct/CORUM) [PMID 14681386, 14681455, 25901680, 26684695, 30075139, 34081545 and 1 more]; RPL9P7 (IntAct/CORUM) [PMID 14681386, 14681455, 25901680, 26684695, 30075139, 34081545 and 1 more].
RPL41 is in a complex with RPL9P8 (IntAct/CORUM) [PMID 14681386, 14681455, 25901680, 26684695, 30075139, 34081545 and 1 more]; RPLP0 (IntAct/CORUM) [PMID 14681386, 14681455, 25901680, 26684695, 30075139, 34081545 and 1 more]; RPLP1 (IntAct/CORUM) [PMID 14681386, 14681455, 25901680, 26684695, 30075139, 34081545 and 1 more]; RPLP2 (IntAct/CORUM) [PMID 14681386, 14681455, 25901680, 26684695, 30075139, 34081545 and 1 more]; RPS10 (CORUM) [PMID 14681386]; RPS11 (CORUM) [PMID 14681386]; RPS12 (CORUM) [PMID 14681386]; RPS13 (CORUM) [PMID 14681386]; RPS14 (CORUM) [PMID 14681386]; RPS15 (CORUM) [PMID 14681386]; RPS15A (CORUM) [PMID 14681386]; RPS16 (CORUM) [PMID 14681386]; RPS17 (CORUM) [PMID 14681386]; RPS18 (CORUM) [PMID 14681386]; RPS19 (CORUM) [PMID 14681386]; RPS2 (CORUM) [PMID 14681386]; RPS20 (CORUM) [PMID 14681386]; RPS21 (CORUM) [PMID 14681386]; RPS23 (CORUM) [PMID 14681386]; RPS24 (CORUM) [PMID 14681386]; RPS25 (CORUM) [PMID 14681386]; RPS26 (CORUM) [PMID 14681386]; RPS27 (CORUM) [PMID 14681386]; RPS27A (CORUM) [PMID 14681386]; RPS28 (CORUM) [PMID 14681386].
RPL41 is in a complex with RPS29 (CORUM) [PMID 14681386]; RPS3 (CORUM) [PMID 14681386]; RPS3A (CORUM) [PMID 14681386]; RPS4X (CORUM) [PMID 14681386]; RPS4Y1 (CORUM) [PMID 14681386]; RPS5 (CORUM) [PMID 14681386]; RPS6 (CORUM) [PMID 14681386]; RPS7 (CORUM) [PMID 14681386]; RPS8 (CORUM) [PMID 14681386]; RPS9 (CORUM) [PMID 14681386]; RPSA (CORUM) [PMID 14681386]; UBA52 (IntAct/CORUM) [PMID 14681386, 14681455, 25901680, 26684695, 30075139, 34081545 and 1 more].